# Primary somatosensory area, nose, layer 6a

Organism: Mus musculus
Source: Enrichr library Allen Brain Atlas
Set type: genes expressed above or below the brain average in a brain structure
Resource: http://www.brain-map.org/

Up-regulated or higher (301):
Tut1, Serinc2, Znhit2, Ppm1l, Gripap1, Macrod2, Gsc2, Adck1, Tbcd, Wdr91, Chst4, Fras1, Gemin7, Paics, Lpcat3, Fbxl3, Slitrk5, Larp1, Ap1ar, Churc1, Prdx4, Grpr, Scyl1, Batf2, Ooep,
Shpk, Sdk1, Rp1l1, Trpm6, Ppt1, Mef2b, Ilf2, Mrps18b, Sytl2, OR7C1, Ephb6, ZNF395, Neurl4, Nagk, Ppp1r9b, Ell2, Ypel3, Mex3a, Mpdu1, Wnt10a, Lasp1, Clstn2, Tmem9, Taf9, C12ORF71,
Kctd10, Pycr2, Lcorl, Gng12, Mmadhc, Srr, Lag3, Nexn, C3ORF14, Syt12, C19ORF60, E2f7, Gimap8, Utp4, Rufy4, E2f4, Sumo1, Ppfia3, Esrp1, Aph1b, Lamb3, Top1mt, Prph2, Lig1, Paox,
Pcsk9, Rrp15, Efna5, Pawr, Hoxc6, Smap1, Plekha2, Mrpl58, Afap1l1, H2aj, Bpifb2, Flii, Eefsec, Hsd11b1, Banf1, Clps, Entpd5, Usp10, Brsk1, Ttll4, Gpbp1l1, Septin7, B3gnt2, Kat14, Spaca4,
B4galt6, Mindy4, Adgra3, Apbb1, Timm8b, Rhobtb2, Il17ra, Actn4, Tpbg, Ppid, Exoc8, Slc1a2, Ptgs1, Stra8, Sorcs1, Aldh1b1, Ide, Wdr4, Insig2, Hgf, Pglyrp3, Slc30a7, Inppl1, Thbs4, Sertad2,
Nudt1, Ssr1, Gpr132, Apoa1, Chrnd, Rcsd1, Kctd11, Cant1, Eif2b4, Ogfod2, Aga, Plaur, Rad18, Ubl5, Atoh8, Rassf2, Fundc2, Hdac4, Acbd6, Cuzd1, Cyp1a2, Lrrc57, Cyrib, C6ORF203, Angel2,
Cacnb4, Vps72, Chit1, Fbxo32, Alkbh8, Lin28b, Ubxn6, Cenph, Nudcd3, Akirin1, Meaf6, LOC100129361, Cchcr1, Grip2, Ddx27, Arhgap25, Chsy3, Pard6b, Slc25a44, Csf3r, Disc1, Rnf168, Ccdc81, Slc25a10, Ralb,
Spire1, Rnf130, Adamts9, Yju2, Cep250, Ccdc86, Chd2, Slc5a1, Snrpb2, Rnf166, Mmgt1, Myof, Spock1, Eloc, Stap2, Adamtsl4, Trpt1, Dnase2b, Cdk5rap1, Trim26, Acoxl, St6gal2, Nphp4, Npc2, Chmp1a,
Hs3st2, Miip, Ager, Slpi, Leng9, Gpcpd1, Nanos2, Stub1, Cwc22, Vps8, Mical1, Qtman, Tbrg1, Aldh3a1, Lpar3, Ttc7, Tmem196, Pds5b, Hnrnpf, Nfia, Gas2l3, Trhde, Vmp1, Pik3r5, St14,
Fat1, Hgs, Ssrp1, Pxmp2, Lrrc55, Timm22, Pdlim7, Prkag1, Med10, Pou2f2, Sphk2, Anapc13, Zmat5, Mrpl4, Otos, Bend7, Ep300, Myo9b, Mms19, Satb2, Ints7, Scn11a, Ccng1, Rabepk, Gtf2h3,
CCL21, Pdgfa, Satb1, Srxn1, C21ORF59, C11ORF97, Mettl13, Slc49a4, Zfp410, Mertk, Polr2k, Ndfip2, Mrpl37, Cd3e, Dab2ip, Trappc2l, Mtus2, Commd4, Fgl1, Myl4, Cep55, Fer1l5, Zdhhc5, Tyrobp, Igsf21,
Fgd2, Pir, Cab39, Ythdc1, Efhd2, Itgb3, Utp25, Elk3, Rusc2, Mical3, Slc10a7, Zfp637, Mixl1, Snrnp27, Pak5, Clspn, Slc37a1, C17ORF49, ZNF317, ZNF226, Aco1, Rell1, Abca3, Bnip3, Trpc4ap,
Enpp6

Down-regulated or lower (300):
Abcc6, Actn2, Adamtsl1, Adcy7, Aebp1, Agtrap, Ahcyl2, Akna, Aldh9a1, Amigo2, Angptl4, APOBEC3B, Aqp4, Aqp7, Arl14, Arl6, Arr3, Arrdc1, Asb9, Aspm, Atad5, Baiap3, Batf3, Bcs1l, Bet1,
Brf2, C11ORF94, C15ORF26, C19ORF38, C1galt1, C1qb, C2cd4c, C2ORF61, C6ORF120, C8ORF74, Cacybp, Calhm2, Calhm4, Capn9, Caprin2, Cav3, Ccdc137, Cd200r1, Cd247, Cd320, Cd74, Cda, Cdc42ep5, Cdh3, Cdhr2,
Cdk20, Cdkl4, Cela1, Cenpn, Ces4a, Chad, Chd1, Chpt1, Cldn12, Clec14a, Clic6, Cln6, Cmtm8, Col9a1, Colec11, Csrp2, Ctrc, Cyb561d2, D2hgdh, Decr1, Dera, Dnajc5b, Dok7, Dpagt1, Dph2,
Dpy19l4, Dpyd, Dscam, Eaf2, Ears2, Emp3, Epyc, Eras, Erich6b, Ermap, ERVFRD-1, Exosc3, Fabp12, Fam124b, Fam89b, Fbp2, Fbxo36, Fcgr2b, Fchsd2, Fkbp11, Fpgs, Fscn3, Fuz, Fzd8, G3bp1,
Gabrp, Gch1, Get1, Glra3, Gpn3, Gpx7, Grm6, Gsta3, Guca1a, Gzmk, Hao1, Hdc, Hemk1, Higd1a, Hormad1, Htr2c, Hycc2, Hydin, Hyls1, Icmt, Igsf6, Il17rc, Il27ra, Il31ra, Il4,
Ino80d, Iqcf1, Itgb3bp, Izumo3, Jam2, Junb, Kcnd3, Kcne3, Kcnj16, Kif6, Kirrel2, Klhl34, Klk8, Kntc1, Krcc1, Krt81, Las1l, Lca5l, Lct, Leo1, Lilrb4a, LOC102723899, LOC730159, Lrig1, Ly96,
Lysmd3, Mageb1, Mapkap1, Masp2, Mboat1, Mc3r, Mcm8, Mep1b, Mfng, Mfsd2a, Mgmt, Micall2, Mill2, Mki67, Mkrn1, Mmp7, Mogat1, Mrap2, Mtm1, Mtss1, Naa30, NAT6, Ncoa4, Nipbl, Nkiras2,
Nlrp3, Nudcd2, Ocstamp, Odad4, Odf4, Or13a1, OR1I1, Or52h1, Orai1, Ostc, Pafah1b3, Pah, Pank2, Parp10, Pcbd2, Pcsk4, Pign, Pigt, Pjvk, Pla2g12a, Pla2g7, Pla2r1, Plek2, Plpp4, Ppef1,
Ppp4c, Prkag3, Prrx2, Prss42, Pym1, Rasip1, Riok1, Rpl12, Rpl3l, Rps17, Rpusd4, RSPH3, Sardh, Sass6, Sec31b, Serpinf1, Serping1, Wbp4, Sfr1, Sft2d2, Shroom1, Slain2, Slamf9, Slc11a2, Slc13a3,
Slc15a3, Slc1a7, Slc22a12, Slc25a24, Slc35b2, Slc35f4, Slc38a4, Slc39a12, Slc44a4, Slc5a8, Slc5a9, Smad6, Smpd2, Smtn, Smtnl2, Spink8, Spint2, Ssbp1, St18, St6gal1, Stat1, Stat3, Styxl2, Syap1, Tafa4,
TAS2R41, Tcea1, Tdrd1, Polk, Tespa1, Thumpd1, Tjp3, Tmem106c, Tmem184b, Tmprss12, Tmprss6, Tmub1, Tmx1, Tnfsf13b, Tnip3, TP63, Trim31, Trim56, Trim9, Trip4, Tspan10, Ttc4, Ttpa, Tube1, Tyr,
Uba1, Ucp2, Umodl1, Ung, Upk2, Usp50, Utf1, Vasp, Vav1, Vps50, Vsig10, Vwa3a, Vwa5a, Vwce, Wbp2nl, Wdr31, Wnt7b, Yipf7, Zan, Zbp1, Zfp217, ZNF566, ZNF627, ZNF778, Zswim5
